Organism: Homo sapiens
Source: Harmonizome dataset DGIdb Drug Targets 2026
Set type: drug
Association: protein-drug associations by data aggregation and curation
Measurement: association by data aggregation

Genes (11):
COP1, KCNA7, KCNE2, KCNJ11, KCNE1, KCNA5, CYP3A5, SCN5A, SCN11A, ADRB1, KCNH2

Set: FLECAINIDE ACETATE
Link: https://dgidb.org/results?searchType=drug&searchTerms=FLECAINIDE ACETATE
